GSK1440913A
Homo sapiens, Probes & Drugs

Targets (8):
- COX5A (cytochrome c oxidase subunit 5A): inhibitor; biochemical pActivity 5.88
- MAPK10 (mitogen-activated protein kinase 10): inhibitor; biochemical pActivity 6.0
- ACAD11 (acyl-CoA dehydrogenase family member 11): inhibitor; biochemical pActivity 6.37
- AAK1 (AP2 associated kinase 1): inhibitor; biochemical pActivity 6.92
- BMP2K (BMP2 inducible kinase): inhibitor; biochemical pActivity 6.25
- ADCK1 (aarF domain containing kinase 1): inhibitor; biochemical pActivity 5.87
- GRK2 (G protein-coupled receptor kinase 2): inhibitor; biochemical pActivity 5.84
- PIP4K2C (phosphatidylinositol-5-phosphate 4-kinase type 2 gamma): inhibitor; biochemical pActivity 6.78
